Phenotype: small forelimb buds
Species: Mus musculus
Database: Mouse Genome Informatics, Mammalian Phenotype annotations of single-gene genotypes
Description: reduced size of the limb bud that normally develops into a forelimb (usually the arm or front limb in mammalian species)
Identifier: MP:0013166
Synonyms: decreased anterior limb bud size; decreased forelimb bud size; reduced anterior limb bud size; reduced forelimb bud size; small anterior limb buds
Parent terms: is a small limb buds; is a abnormal forelimb bud morphology

Genes whose perturbation gives this phenotype (6):
- Rdh10 (retinol dehydrogenase 10 (all-trans)): Rdh10<tm1.1Ics>/Rdh10<tm1.1Ics> PMID:21930923; Rdh10<tm2Ics>/Rdh10<tm2Ics> PMID:21930923; Rdh10<trex>/Rdh10<trex> PMID:22319578
- Tmem132a (transmembrane protein 132A): Tmem132a<tm1a(KOMP)Wtsi>/Tmem132a<tm1a(KOMP)Wtsi> PMID:39385148
- Hand2 (heart and neural crest derivatives expressed 2): Hand2<tm1Dsr>/Hand2<tm1Dsr> PMID:10804186
- Vcl (vinculin): Vcl<tm1Eda>/Vcl<tm1Eda> PMID:9486805
- Mecom (MDS1 and EVI1 complex locus): Mecom<tm1Mmor>/Mecom<tm1Mmor> PMID:9256345
- Aldh1a2 (aldehyde dehydrogenase family 1, subfamily A2): Aldh1a2<grim>/Aldh1a2<grim> PMID:22319578
